Relations of Homo sapiens AKNA in curated interaction databases, through Pathway Commons

AKNA interacts with CD2BP2 (IntAct/BioGRID) [PMID 16000308]; CEP63 (IntAct) [PMID 35709258]; LMO1 (IntAct/BioGRID) [PMID 32296183]; RNF31 (BioGRID) [PMID 27545878]; TOP3B (BioGRID) [PMID 35748872]; VIRMA (BioGRID) [PMID 29507755].